microRNA set: AAGUUCU
Species: Homo sapiens
Database: miEAA, miRBase Seed family mature

microRNAs (1):
hsa-miR-148a-5p
